Organism: Mus musculus
Source: miEAA, NPInter mature

microRNAs (3):
mmu-miR-544-5p mmu-miR-346-5p mmu-miR-5624-3p

microRNA set: NONMMUG011996
